Organism: Danio rerio
Source: Gene Ontology annotations
Aspect: biological process
Evidence codes: IEA electronic annotation

Genes annotated directly (1):
- notch1a (notch receptor 1a): involved in, IEA

Further genes annotated to more specific terms (14):
pou5f3, fgfr1a, vsx1, fgf8b, tp63, fgf8a, fgf17, zdhhc13, churc1, klf2a, rnf2, nog1, tbxta, eve1

GO term: regulation of cell fate specification
Any process that mediates the adoption of a specific fate by a cell.
Identifier: GO:0042659
Parent terms: is a regulation of cell fate commitment
Regulates: regulates cell fate specification
Child terms with annotated genes: negative regulation of cell fate specification (7); positive regulation of cell fate specification (1); regulation of mesodermal cell fate specification (5); regulation of endodermal cell fate specification (8); regulation of ectodermal cell fate specification (3); regulation of neural crest cell fate specification (1)
